Gap junction beta-4 protein (Cx30.3)
Therapeutic Target Database, literature-reported target

Gene: GJB4
Synonyms: Connexin-30.3
Class: Gap junction-forming connexin
Function: Gap junctions are dodecameric channels that connect the cytoplasm of adjoining cells. They are formed by the docking of two hexameric hemichannels, one from each cell membrane. Small molecules and ions diffuse from one cell to a neighboring cell via the central pore. Structural component of gap junctions.

Drugs by highest clinical status
Investigative: octanol (inhibitor)
